SCABER
Homo sapiens, Harmonizome dataset DepMap CRISPR Gene Dependency

Link: https://depmap.org/portal/cell_line/ACH-000839
Set type: cell line
Association: gene-cell line associations by sensitivity of cell line to gene knockdown
Measurement: relative cell proliferation

Genes (572):
RRBP1, ALDH3B2, AREL1, TRANK1, DISP2, CFC1B, NPNT, TASOR2, LRRC49, OGG1, TMED1, YIPF6, H3C12, ARRB2, MARCHF1, EDC3, DUSP18, SH3YL1, VRTN, DNAH1, KCNK12, TNFSF10, BTG2, PPP5C, MMP20,
ADRA1D, MAP3K6, IFIT3, BSDC1, KDM6B, ETS2, LTA, SCP2D1, ZNF230, HS3ST6, RGS10, JAG1, RDH11, ACTL7A, BICD2, LAD1, GIT2, DCANP1, NEURL1, NLRP7, CPA3, TOMM34, DLX4, CHST4, SORD,
SLC37A1, GLYCTK, PRRG3, GJC2, TEX35, LCMT2, CNIH2, RC3H2, LRFN4, BEND3, NTMT1, ENTPD1, SNX8, VRK3, AMOTL1, BMP2K, NUMB, DNAJA4, BOK, ZNF134, PRMT7, IRF2, CCDC142, RTN2, EEIG2,
AXIN1, SEMA4B, TMPRSS11A, HSD11B1, TYSND1, SLC71A1, MICA, SNAI2, ZNF223, FAM220A, CAVIN3, DLGAP4, CTSW, GPR35, SOS2, ZNF582, KLHDC1, SEPTIN2, TSR3, PFKFB1, STK35, AP3D1, RNF169, TBC1D31, PRRG1,
TRIM49D1, DZANK1, ITGA3, HACL2, GCDH, EFCAB12, ZNF18, GIGYF2, ZDHHC8, CAPRIN1, TENT5B, KATNIP, MELTF, FGR, KL, POLR3G, GRIA3, OR4D10, TRH, TMEM245, CLEC14A, EPM2A, CBLN3, IL3, TMED5,
UBE2K, NUDT15, SSX2IP, C2orf76, LINGO2, NEMF, PTPRCAP, SEPTIN8, REC8, SUB1, ADIG, JADE3, COL21A1, KHDC3L, GPHA2, FAM3D, COL8A2, DOK4, ZC3H15, EHD2, OR5M11, SBF2, FAM53C, NOL4, RALGAPA1,
THAP9, VSTM2L, SYNPO2L, C6orf15, FUBP3, NGFR, JDP2, CCR10, MCCC1, LBX2, RNF216, IL17B, TNIP1, VPS13B, OR4C12, HLA-DQB2, ACADL, ZNF555, PLAC8L1, VSX2, HTR1A, ZC3H7A, KIF6, BMP8A, MMP8,
DEFA4, ARHGAP5, GGT6, GMNC, SEPTIN11, SSX3, ZNF112, SCAMP3, PRR23C, PLA2G4F, SLC13A5, MMP1, SLC48A1, HTRA1, TRIM63, MATN3, TTC39C, SBF1, E2F2, ZNF575, KLHL40, FBXO33, ETFRF1, DOK1, C18orf32,
COMT, PHF3, HLCS, ABHD3, C11orf16, CFAP276, ZNF777, BPIFB1, MATN4, RAD23B, ZNF787, OSBP2, SMAD9, NCF1, LRP5, SLC7A7, MXD4, SERPINB10, OR6B2, CNOT6L, PLAC8, CD248, RAB40AL, TM2D2, NPC2,
FAM117A, CCL4, BATF2, PGAM5, SLC30A7, TMEM120B, TRIM11, WFDC5, CLDN19, MYL7, COQ9, SCRN2, CITED1, IQCC, DENND2D, ASPSCR1, EIF4E2, SMURF1, SERINC4, PPFIA2, LDHAL6B, ANKRD24, TAC4, FOXL2, SHROOM3,
CTBP2, SMC1B, CACNA1G, IZUMO1, LTK, GP1BB, FOXO3B, CSPG4, RBPJL, WWP1, SCRT1, C15orf62, PHGR1, COXFA4L2, PEX11A, SUN5, SNRK, CYP2R1, ABCD4, MTHFD2L, CEP135, TRIM9, MMRN1, SULT1C3, CHMP4A,
SLC9A7, ACSS3, LAMC3, SLC44A2, VSIG4, UGT2A3, COL22A1, EEF1E1, YLPM1, ACTR3B, NID2, KNG1, USP15, FAM110D, MYO1B, CKAP2, ECPAS, RLBP1, TMEM150A, ADPRS, TP63, RRAD, CCDC78, NCKIPSD, CTXN3,
ADIPOR1, LOXL3, CYP2U1, CACNA1F, DUOX2, EID3, FRMD4B, RSU1, AMIGO3, TMEM80, GYPE, FAM43B, FNIP2, GOLGA1, PRR7, DNAAF9, DPEP2, CRYBA4, DNAJC2, MTNR1B, LYPLAL1, ROPN1, DEFB118, AGGF1, C6orf120,
ZNF594, SYAP1, GNG2, LRRC71, ZNF541, SCMH1, CCDC106, C1QB, TRIM17, PIP4K2C, LAMB3, ZSCAN32, WRAP73, SNX31, TSPAN17, SLC6A13, SPICE1, MOCOS, DCUN1D1, HSPA1L, GNAT2, DUSP26, SPG11, DHX32, ASAP1,
PRR18, PSCA, DLX3, FLG, TECR, C16orf86, H2AC21, COG5, MEP1B, ATP13A1, IL20RA, DNAJC28, AMIGO1, FGF9, CD74, MEA1, CTSF, IFT88, DPM1, NRARP, HPCAL1, ALDH6A1, KRTAP5-5, AGXT2, BIRC2,
TEAD3, USP30, PLP1, FRA10AC1, UGT2A1, P2RX5, SETD1B, ZNF491, PLA2G12B, USP18, SZT2, CDC20B, DGCR6L, SLC41A2, KCNU1, NR1H3, DALRD3, TRDN, C1QL3, TLR9, ODAPH, RAB35, EPHB6, TRAF3, TBX4,
FAM124A, CCR5, SDC3, MAFF, CDK16, INS, GALNT15, UBE3D, METTL2A, SCGB2A1, TP53TG5, NFKBIE, DEFA5, IQSEC2, PLCB1, KRT13, PTPRS, TMEM248, TSPAN33, SMURF2, TMEM92, P2RY6, NR6A1, EIPR1, OR51B6,
PYGM, ABHD2, CCL18, RBM18, UCP2, CDC42EP2, FAM91A1, HELZ, RNASE13, EXOC4, FAM110C, TSHR, RSAD1, ITGB1, CAMK1, ZNF649, RNF34, TTC39A, PTGER1, REST, B3GNT2, NAA30, GNAT1, MYCT1, AIPL1,
NR5A1, NOMO2, RANBP10, FZD5, MAPK1IP1L, ECE1, STAT3, NPB, OXLD1, ECI1, IRGC, ZNF133, P2RY1, TEKT5, SLC35B3, ALG3, CIPC, HOXB9, ACTL10, PIWIL1, CDKN3, CD8A, FOXJ3, PCDHGA6, TFPT,
CA5B, EFCAB7, BRWD1, MSANTD3, TRAF4, MGA, SLFNL1, MLX, EGFR, FIBP, EN1, H3C1, CALR, KIF22, ICAM4, E2F3, EIF4E1B, NHSL3, TIPARP, CLPSL2, LIPK, PIMREG, PLCB2, ZSCAN29, EBF3,
MAP3K11, LILRB4, CORO1B, RNF130, HAO2, TRIM31, ANKS1A, IL36RN, H4C13, PERP, SLC6A1, CKAP2L, DZIP1L, CTRL, TMPRSS3, DGAT2, GRK2, C1QC, NT5C1A, PTP4A1, MINPP1, SLURP2, PABIR1, KLF10, HK3,
SLC8B1, OR2A2, YAP1, PPP6R3, PCGF2, ANKRD34A, BMP1, M1AP, H3C11, CNR2, TM2D3, CEPT1, LRRC26, CDKL3, QSOX2, LCMT1, LHX4, SH2D4A, ERBB2, SNRPA, MARK2, CFAP43, C1QTNF4, MT1HL1, PKHD1,
DNAJB12, BAIAP3, P4HA3, PHEX, LCN8, TRIM28, ZSCAN1, CD4, ADAMTSL5, USP45, AP4B1, C1QTNF8, MIX23, EDC4, MGAT2, ADAMTS4, LTN1, PLA2G1B, ENAH, PCDHA8, FAM193A, C5orf34
